Organism: Homo sapiens
Source: Enrichr library ENCODE TF ChIP-seq 2015
Set type: target genes near binding peaks of a transcription factor in ChIP experiments
Resource: http://genome.ucsc.edu/ENCODE/downloads.html

Genes (2000):
AACS AAGAB AAK1 AAMP AAR2 AARS1 AASDHPPT AATF ABCB10 ABCC4 ABCF3 ABHD1 ABHD10 ABHD13 ABHD14B ABHD17C ABTB3 ACAA1 ACAD10 ACAP2 ACBD4 ACBD5 ACBD7 ACO1 ACOX1
ACOX3 ACSL1 ACSL3 ACSL4 ACTN2 ACTN4 ACTR2 ACTR3 ACVR1B ADAM17 ADAMTS3 ADAT1 ADGRV1 ADK ADSL AFF1 AFG3L2 AFMID AGK AGPAT4 AGPS AGTPBP1 AIMP2 AK1 AKAP17A
AKR1A1 AKR1B1 ALAS1 ALDH18A1 ALDH2 ALDH3A2 ALDH4A1 ALDOC ALG12 ALKBH1 ALKBH3 AMACR AMOT ANAPC1 ANKFY1 ANKMY2 ANKRD10 ANKS1A ANKZF1 ANP32A ANXA11 AP1B1 AP1G1 AP1M1 AP3B1
AP3S1 AP5M1 AP5S1 APEX1 APMAP APTX AQR ARC AREL1 ARF4 ARF5 ARFGAP2 ARFGEF3 ARFIP1 ARFRP1 ARG2 ARGLU1 ARHGAP18 ARHGAP44 ARHGEF18 ARHGEF2 ARID4A ARL16 ARL2 ARL2-SNX15
ARL2BP ARL4D ARL5B ARL8A ARMC1 ARMC9 ARMCX5-GPRASP2 ARPC5 ASAP3 ASB13 ASB8 ASCC2 ASL ATE1 ATF7IP2 ATG16L2 ATG4A ATG4C ATP13A1 ATP5F1B ATP5IF1 ATP5MC1 ATP5PB ATP5PO ATP6V0A1
ATPAF1 ATR ATRN ATRX ATXN7L2 AUP1 AVL9 AZIN2 B2M BAG3 BAG4 BAMBI BAX BAZ1B BBS1 BBS2 BBS7 BCAM BCAS2 BCAT2 BCCIP BCL2L2 BCL2L2-PABPN1 BCL7A BCL9
BET1 BEX2 BEX4 BFAR BIRC6 BIVM BLOC1S6 BLTP3A BNIP3 BOLA3 BPGM BPNT2 BRAF BRAP BRD9 BRI3BP BRK1 BRMS1 BRPF1 BSN-DT BTBD6 BTBD7 BTRC BYSL C11orf24
C14orf132 C1D C1GALT1C1 C1orf35 C1QBP C22orf23 C3orf38 C5orf22 C5orf34 C5orf63 C6orf120 C6orf52 C9orf78 CA2 CABIN1 CACNB1 CACNB2 CALM1 CALR CALU CAMK2D CAMK2G CAMK2N1 CAMKMT CARINH
CASC2 CASC3 CASTOR3P CAT CBX4 CC2D1B CC2D2B CCDC107 CCDC121 CCDC138 CCDC15 CCDC24 CCDC25 CCDC28A CCDC32 CCDC34 CCDC7 CCDC82 CCDC9 CCNB1 CCNG1 CCNQ CCNT2 CCNYL1 CCS
CCT3 CCT6A CCT6B CD46 CD59 CD68 CD81 CD99P1 CDC14A CDC26 CDC42EP2 CDC42SE2 CDCA5 CDK11A CDK16 CDK2 CDK5RAP1 CDK6 CDKAL1 CDKL2 CDPF1 CDR2L CEBPG CENPC CENPH
CENPQ CENPW CEP120 CEP170 CEP170B CEP19 CEP192 CEP41 CEP78 CEP85 CERK CFAP20 CFAP20DC CFAP263 CFAP36 CFAP410 CFAP68 CFAP97 CHAC2 CHCHD1 CHCHD2 CHD4 CHKA CHLSN CHPF
CHPT1 CHRNA7 CHST8 CHUK CIB1 CIB2 CIBAR1 CILK1 CKAP4 CKAP5 CLEC16A CLGN CLIC4 CLINT1 CLNS1A CLTA CLTB CLTC CLYBL CMC1 CMC4 CMTM8 CMTR1 CNDP2 CNIH4
CNKSR3 CNNM2 CNP CNPPD1 CNTROB COA1 COA5 COA6 COA7 COCH COG8 COL4A1 COLGALT1 COMMD1 COMMD2 COMMD4 COMMD8 COPRS COPS2 COPS5 COPS6 COPS7B COPS9 COQ10B COQ5
COTL1 COX11 COX4I1 COX5A COX7A2 COX7B CPEB3 CPNE3 CPTP CRBN CREBL2 CRY1 CSNK2A1 CSPP1 CSTF3 CTDSP2 CTDSPL2 CTNND1 CTNS CTU1 CTU2 CTXN1 CUL9 CWC22 CWF19L1
CYB5D1 CYBC1 CYFIP1 CYFIP2 CYP2U1 CYP39A1 CYTH2 DAAM2 DACH1 DARS2 DCBLD2 DCLRE1C DCP1A DCP2 DCPH1 DCTN3 DCUN1D1 DCUN1D4 DDI2 DDIAS DDIT3 DDX19B DDX21 DDX31 DDX39A
DDX52 DDX54 DELE1 DENND1A DENND5A DERL1 DGAT1 DGCR6L DGCR8 DHDDS DHODH DHRS11 DHRS12 DHTKD1 DHX34 DHX35 DHX37 DHX57 DIAPH1 DLG5 DNAAF5 DNAAF8 DNAH14 DNAJB2 DNAJC1
DNAJC11 DNAJC19 DNAJC21 DNAJC25 DNAJC25-GNG10 DNAJC30 DNAJC9-AS1 DNAL4 DNASE2 DNM3 DNMT3B DNTTIP1 DNTTIP2 DOLPP1 DONSON DPH3 DPY19L4 DPY30 DPYSL5 DRG2 DSCC1 DTWD2 DUS1L DUS4L DUSP11
DUSP18 DUSP5 DVL2 DXO DYM DYNC1H1 DYNC2I1 DYNC2I2 DYRK3 E2F1 E2F6 EAF1 EAF2 EBP EBPL ECE2 ECH1 ECHDC1 ECI2 EDC3 EDEM2 EDRF1 EEF1D EFCAB11 EFHD2
EFNB1 EFR3B EFTUD2 EGFEM1P EIF2AK4 EIF2B1 EIF2B3 EIF2B4 EIF2D EIF2S2 EIF3G EIF3L EIF3M EIF4E2 EIF4H ELAC2 ELOC ELOVL4 ELP3 EMB EMC2 EMC3 EMC4 EMC7 EMC8
EMILIN3 EML4 ENGASE ENO4 ENPP4 ENTPD6 ENTPD7 ENY2 EOGT EPB41 EPB41L5 EPHB1 EPHX1 EPHX2 ERCC1 ERCC2 ERCC6 ERCC6L2 ERF ERG28 ERGIC1 ERI3 ERLEC1 ERLIN1 ERLIN2
ERMAP ERRFI1 ERV3-1 ESR2 ESYT1 ESYT2 ETF1 ETFA ETHE1 EVC EXO5 EXOC3-AS1 EXOC5 EXOSC2 EXOSC3 EXOSC7 EXTL3 EYA3 EZR FADS1 FAHD2A FAM120B FAM124A FAM135A FAM168B
FAM171A2 FAM199X FAM204A FAM219A FAM222B FAM227B FAM229B FAM76B FAM89A FAN1 FARP2 FASTKD4 FASTKD5 FAU FBF1 FBH1 FBXL6 FBXL9P FBXO21 FBXO30 FBXO33 FBXO48 FBXW9 FCF1 FCHSD1
FECH FEM1C FEN1 FGF5 FGF9 FGFR2 FH FHIP2A FIP1L1 FKBP15 FKBP1A FKBP1A-SDCBP2 FKBP1B FKTN FLAD1 FLJ33065 FLJ36777 FLJ37035 FLJ40852 FLNB FMC1 FMN2 FMNL3 FNBP1 FNIP1
FNTA FOS FOXO1 FOXRED1 FOXRED2 FRA10AC1 FRAT1 FRG1 FRMD6-AS1 FRMD8 FRS2 FZD3 FZD9 G2E3 GADD45G GADD45GIP1 GAK GALNT11 GANAB GATA4 GATC GBA2 GCAT GCC1 GDPD1
GEMIN6 GEMIN7 GET4 GFOD2 GFOD3P GGA2 GGCT GGH GGPS1 GGT7 GIN1 GINS1 GK5 GLE1 GLOD4 GLRX3 GLTP GMEB2 GNA13 GNAI3 GNG10 GNL2 GNL3 GNPDA2 GNPTG
GNRHR2 GNS GOLGB1 GOLM2 GOLPH3 GOLT1B GON7 GPAM GPAT4 GPATCH4 GPATCH8 GPBP1 GPC5 GPD1L GPHRB GPN2 GPR157 GPS2 GPSM2 GPX4 GRB2 GRPEL1 GSEC GSN GSTCD
GTF2A2 GTF2E2 GTF2F2 GTF2H5 GTF3A GTF3C5 GTF3C6 GTPBP4 GUSBP1 GXYLT1 H2AC6 H2AC7 H3-3B H3C4 HADHA HADHB HARS1 HARS2 HAUS2 HAUS5 HAUS8 HBS1L HDAC1 HDAC3 HDAC7
HDHD5-AS1 HDLBP HEATR5A HEG1 HELQ HERPUD1 HEXA-AS1 HGS HHEX HIGD1A HIGD2A HJURP HLTF HMGB1 HMGCL HMGN1 HMGN4 HNRNPA3 HNRNPC HNRNPH1 HNRNPH3 HNRNPM HNRNPR HNRNPUL2 HNRNPUL2-BSCL2
HOXA11-AS HOXB6 HPS6 HS3ST3B1 HSD17B10 HSF2 HSF2BP HSP90AB1 HSPA14 HSPA2 HSPA5 HSPA9 HYCC1 ICA1L ICE2 ID1 IDH2 IDH3G IDNK IDS IER3 IER5L IFFO1 IFNAR1 IFT122
IFT140 IFT56 IFT80 IGHMBP2 IKZF5 ILF3 IMPDH1 INPP5E INPP5K INTS12 INTS14 INTS5 IP6K2 IPMK IPO11 IPPK IQCH IQUB IRAG1-AS1 IRAK1 IRAK4 ISOC1 ISYNA1 ITGA6 ITSN2
JAK1 JMJD4 JPX JUNB KANSL2 KBTBD6 KCNG3 KCNK1 KCNN3 KCTD17 KCTD18 KCTD19 KCTD5 KDELR2 KDM4A KDM4C KDM4D KDM5A KDM5B KIAA0586 KIAA1586 KIAA1958 KIF13A KIF15 KIF18A
KIF2A KIF2C KIF3A KIF7 KIF9 KIT KLC1 KLC4 KLF11 KLF16 KLF5 KLHL18 KLHL25 KLHL32 KLHL9 KNL1 KPNA2 KTN1 KYAT1 LAMP1 LAMTOR3 LAP3 LARS1 LCORL LDAH
LDHC LENG1 LETMD1 LGMN LIAS LIMA1 LIMD2 LIMK2 LINC01547 LIPT1 LLPH LMTK2 LNPK LOC100128164 LOC100128822 LOC100131347 LOC100133091 LOC100134229 LOC100271836 LOC100272217 LOC100272228 LOC100287015 LOC100287765 LOC100288069 LOC100288846
LOC100289341 LOC100289495 LOC100499466 LOC100505681 LOC100505738 LOC100505783 LOC100506207 LOC100506844 LOC100506866 LOC100506963 LOC100507053 LOC100507240 LOC100507250 LOC100507266 LOC100507299 LOC100507564 LOC100507589 LOC147804 LOC220729 LOC257396 LOC283335 LOC338799 LOC339803 LOC387723 LOC400604
LOC401397 LOC439949 LOC441242 LOC645166 LOC645212 LOC645513 LOC646851 LOC647979 LOC728613 LOC729852 LOC730101 LOC80054 LRATD2 LRIF1 LRIG2 LRP10 LRRC36 LRRC40 LRRC57 LRRC8C LRRFIP2 LRWD1 LSM11 LTAP1 LUZP1
LYAR LYN LYPLAL1 MACROD1 MAD2L1 MAD2L1BP MAFB MAFG-AS1 MAGOH MAGOHB MAGT1 MALSU1 MAN2B1 MAN2B2 MANBA MAP1B MAP1S MAP3K13 MAP3K3 MAPK8IP3 MAPKAP1 MAPKBP1 MAPT MARCHF3 MARCHF5
MARCHF7 MARCKS MARK3 MARS2 MAST4 MBD1 MBOAT2 MBTPS1 MCAT MCCC1 MCM3 MCOLN2 MCPH1 MCRIP2 MCU MCUB ME2 MEAF6 MECR MED12 MED15 MED18 MED21 MED31 MED4
MED8 MELK MESD METAP1D METRN METTL14 METTL18 METTL22 METTL25 METTL27 METTL2A METTL2B METTL3 METTL6 METTL9 MFHAS1 MFN1 MFN2 MFSD2A MICU1 MIF4GD MIMS1 MIMS2 MINDY2 MIOS
MIR181A2HG MIR2110 MIR2861 MIR3615 MIR3917 MIR3936HG MIR4707 MIR611 MIR632 MIS18A MKNK1 MLF1 MLYCD MMAA MMAB MMACHC MMUT MNX1 MOCS3 MOGS MOSPD1 MPI MPP1 MPST MPV17
MPZL1 MRM3 MRPL10 MRPL12 MRPL15 MRPL21 MRPL3 MRPL33 MRPL35 MRPL37 MRPL44 MRPL9 MRPS10 MRPS18A MRPS21 MRPS23 MRPS31 MSANTD2 MSANTD3 MSH2 MSN MTCH2 MTCP1 MTERF2 MTHFD2L
MTMR14 MTMR2 MXD3 MYDGF MYLIP MYO1B MYSM1 MZT2B N4BP2L2 NAA20 NAA25 NAA35 NAA38 NAA50 NADSYN1 NAF1 NAGA NANS NAPB NARS2 NAT9 NBAS NBEAL2 NBPF3 NCBP1
NCLN NCOA6 NDEL1 NDFIP1 NDUFA13 NDUFA5 NDUFAF1 NDUFAF7 NDUFB10 NDUFB5 NDUFB6 NDUFB8 NDUFS8 NDUFV1 NDUFV2 NECAP1 NECAP2 NECTIN2 NEIL2 NEK4 NEK8 NELFA NELFCD NEMP1 NEMP2
NENF NET1 NEU3 NFAT5 NFE2L3 NFRKB NFS1 NGFR NHERF1 NHP2 NICOL1 NID1 NID2 NIF3L1 NIPAL1 NIPBL NISCH NIT2 NKIRAS2 NKTR NKX2-3 NLN NMD3 NME1 NME1-NME2
NME6 NMRK1 NMT1 NOC3L NOCT NOD1 NOL10 NOL9 NOM1 NOP58 NOPCHAP1 NOSIP NPC1 NPLOC4 NPPC NPTX1 NPTX2 NQO2 NR1H2 NR6A1 NRF1 NRM NSL1 NSMCE1 NSMCE3
NSMF NSUN3 NSUN5 NSUN6 NT5C3A NTN1 NUAK2 NUCB2 NUDC NUDCD3 NUDT16 NUDT22 NUDT4B NUDT5 NUDT7 NUFIP1 NUFIP2 NUMB NUP160 NUP50 NUSAP1 NUTF2 NXF1 NXN NXT1
OAZ1 OFD1 OGFOD1 OGT ORMDL2 OSBP2 OSBPL3 OSBPL8 OSER1 OSGEP OSR2 OST4 OTUD6B OTUD7B P4HA1 PABPC1L PACC1 PACRGL PAG1 PALS1 PAM16 PANX1 PAPOLA PAQR3 PAQR8
PARP1 PARPBP PAX3 PAXBP1 PAXBP1-AS1 PBRM1 PCBP1 PCCA PCGF5 PCGF6 PCLO PCSK5 PCYOX1 PCYOX1L PDCD5 PDCD7 PDIA3 PDIA4 PDK1 PDLIM5 PDSS2 PDXDC1 PDXK PDZRN3 PEBP1
PECR PEDS1 PEDS1-UBE2V1 PELI1 PER1 PEX11G PEX26 PEX6 PFKFB3 PFN2 PGAP1 PGAP2 PGLS PGM2 PGS1 PHKG2 PHLDA1 PHRF1 PI4K2B PIAS2 PIGA PIGG PIGL PIGN PIGT
PIGV PIK3R4 PILRB PIP4K2A PIP5K1A PITPNA PKD2 PKD2L2 PKN1 PLCB3 PLCG2 PLD2 PLEKHA3 PLEKHM2 PLEKHM3 PLEKHO1 PLK1 PLOD1 PLOD2 PLPBP PLS1 PLXNA3 PLXNB2 PM20D2 PMEL
PMM2 PMPCB PMVK PNMA8A PNN POC1A POC5 PODXL POFUT3 POGLUT2 POLB POLD1 POLR1C POLR1E POLR1H POLR2F POLR2I POLR2K POLR3D POLR3GL POLR3H POLRMT POM121 POM121C POP1
POP5 POPDC1 POR PORCN POU4F1 PPA1 PPARGC1B PPCS PPFIBP1 PPIB PPIE PPIEL PPM1E PPP1R14C PPP1R21 PPP1R8 PPP2R1A PPP2R3B PPP2R5A PPP4R1 PPP4R3A PPP5C PPP6C PRAF2 PRDX2
PRELID3A PREPL PRIM2 PRIMPOL PRKAA1 PRKAA2 PRKAG1 PRKAR2A PRKRA PRKRIP1 PRMT5 PRORSD1P PRP4K PRPF18 PRPF3 PRPF38B PRPF39 PRPS2 PRPSAP2 PRSS23 PSEN2 PSIP1 PSMA4 PSMA6 PSMC1
PSMC6 PSMD10 PSMD12 PSMD4 PSMD6 PSMD7 PSMD9 PSME3IP1 PSMG3-AS1 PSPC1 PTAR1 PTCD2 PTDSS1 PTDSS2 PTGFRN PTK2B PTPDC1 PTPN9 PTPRJ PTTG1 PTTG1IP PUS1 PWP2 PYCR3 PYGB
QSOX2 R3HDM4 RAB10 RAB11A RAB11FIP1 RAB12 RAB2B RAB31 RAB33B RAB3D RAB3GAP1 RAB3GAP2 RAB4A RAB5C RAB8B RABEPK RABGAP1L RABL3 RABL6 RAC1 RAD18 RAD23A RAD51C RAF1 RALA
RALGAPA1 RALGPS2 RANBP6 RAPH1 RARS2 RAVER2 RBM14 RBM14-RBM4 RBM18 RBM23 RBM39 RBM45 RBM8A RBSN RC3H2 RCC2 RCL1 RCN2 RESF1 REXO1 RFC4 RFNG RFX2 RGP1 RGS16
RHBDF2 RHEB RHOT2 RHPN2 RIPK4 RIT1 RLF RNASEH1 RNASEH1-DT RNASET2 RND1 RNF113A RNF114 RNF115 RNF122 RNF139 RNF141 RNF149 RNF166 RNF185 RNF207 RNF34 RNF41 RNU4ATAC ROCK1
ROGDI ROMO1 ROPN1L RP1-177G6.2 RP2 RPA2 RPAP1 RPAP2 RPE RPF2 RPL13A RPL13AP5 RPL14 RPL19 RPL26 RPL34 RPL35 RPL36AL RPL39L RPL4 RPP25L RPRD1B RPS15A RPS19BP1 RPS20
RPS21 RPS26 RPS27L RPS6KA1 RPS6KA4 RPS6KB2 RPTOR RPUSD2 RPUSD4 RRAGA RRP1B RRP7A RSBN1 RSL1D1 RSRP1 RTL8C RTN4 RTN4IP1 RTRAF RUSC2 RWDD2B RWDD3 RYK S100A13 S1PR2
S1PR3 SAFB2 SAPCD2 SAR1A SAR1B SARS2 SASS6 SBF2 SCAI SCAMP2 SCAND3 SCAP SCARB1 SCARNA2 SCFD1 SCLT1 SCLY SCMH1 SCPEP1 SCRN3 SDC4 SDHA SDHAP3 SDHB SDHC
SEC16A SEC63 SEH1L SELENOF SELENOK SELENON SELENOS SELENOW SEMA6A SEMA7A SENP2 SENP5 SEPTIN7P2 SERINC3 SERPINB9 SETD4 SF3A3 SFXN4 SGO2 SGSH SGTA SH3PXD2B SHARPIN SHMT1 SHQ1
SIKE1 SIL1 SIN3B SIRT2 SIRT5 SKA3 SKIC3 SKIC8 SLAIN1 SLC11A2 SLC12A7 SLC20A1 SLC22A17 SLC25A19 SLC25A39 SLC25A44 SLC26A11 SLC30A6 SLC30A9 SLC35A1 SLC35B1 SLC35B3 SLC35E2B SLC35F6 SLC35G1
SLC39A14 SLC39A9 SLC46A3 SLC47A1 SLC4A4 SLC52A2 SLC5A3 SLC5A6 SLC67A2 SLC7A5P1 SLC7A6 SLC7A8 SLC8B1 SLC9A6 SLF1 SLFN5 SLTM SLX4 SMAP2 SMARCA4 SMARCD1 SMARCD3 SMCHD1 SMG1 SMG6
SMG7-AS1 SMIM12 SMIM15 SMIM20 SMIM26 SMIM8 SMNDC1 SMU1 SMURF1 SMURF2 SMYD3 SMYD4 SNAPC1 SNF8 SNHG8 SNORD49B SNORD56 SNRK SNRNP200 SNRNP40 SNRNP48 SNRPG SNTB2 SNU13 SNX17
SNX22 SNX4 SNX6 SOAT1 SOCS1 SOCS4 SOCS5 SOCS6 SOX2 SPA17 SPAG16 SPAG5 SPAG9 SPAST SPATA4 SPATA7 SPC25 SPG21 SPHK2 SPICE1 SPIN1 SPIN3 SPOUT1 SPPL3 SPRYD3
SPRYD4 SPSB1 SPTLC2 SREK1IP1 SRP19 SRP72 SRRM1 SRRT SRSF10 SRSF11 SRSF9 SRXN1 SSR2 SSR3 ST3GAL3 ST3GAL4 ST6GALNAC3 STAG1 STAG3L2 STAG3L4 STARD3 STAT2 STAT5B STEEP1 STIM2
STK17B STK26 STK38 STK39 STMN1 STOM STOML1 STOML2 STRADB STX12 STX16 STX16-NPEPL1 STX1A STXBP1 STYXL1 SUCLA2 SUGT1 SUMO1 SUN1 SUOX SUPT20H SURF1 SURF2 SWAP70 SWI5
SYAP1 TAB1 TADA3 TAF11 TAF13 TAF1B TAF2 TAF4B TAF6 TAF9B TAPT1 TARDBP TASP1 TATDN3 TBC1D10A TBC1D13 TBC1D15 TBC1D19 TBC1D20 TBC1D22A TBCCD1 TBCD TBCE TBK1 TBP
TBXAS1 TCEA1 TCEAL9 TCEANC TCF25 TCF7L2 TCTA TDP2 TECPR2 TELO2 TENT2 TENT5C TEP1 TERF1 TET1 TEX10 TEX2 TFAP2C TFG THAP2 THAP3 THAP5 THAP7-AS1 THOC5 THRAP3
THSD1P1 TIA1 TIGD7 TIMM17A TINF2 TIPIN TIRAP TJAP1 TLCD2 TLE4 TLN1 TM7SF2 TMCC1 TMCC2 TMED2 TMED3 TMEM107 TMEM11 TMEM115 TMEM120A TMEM126A TMEM127 TMEM131 TMEM131L TMEM135
TMEM14A TMEM150A TMEM158 TMEM161A TMEM164 TMEM167B TMEM177 TMEM185B TMEM192 TMEM231 TMEM258 TMEM263 TMEM35B TMEM38B TMEM41A TMEM41B TMEM94 TMSB10 TMSB4X TMTC2 TMX3 TNFRSF10D TNFRSF12A TNFSF9 TNIP2
TNKS2 TNPO2 TNRC6A TNRC6B TOM1L1 TOMM20 TOP3B TOP6BL TOR1A TOR1AIP2 TP53RK TP53TG1 TP73 TPCN2 TPST1 TPX2 TRADD TRAFD1 TRAK2 TRAPPC11 TRAPPC12 TRAPPC13 TRAPPC4 TRAPPC5 TRAPPC8
TRIAP1 TRIM11 TRIM25 TRIM56 TRIM62 TRIM65 TRIP4 TRIP6 TRIR TRIT1 TRMT10B TRMT10C TRNT1 TRPT1 TSPAN12 TSPAN14 TSPAN5 TSPYL4 TSR3 TTC27 TTC31 TTC38 TTLL13 TUBA1C TUBE1
TUBGCP4 TUBGCP5 TUSC2 TVP23C TVP23C-CDRT4 TXNL4A TYW1 UBA2 UBA3 UBA52 UBALD1 UBAP2L UBE2E2 UBE2Q2 UBE3D UBE4A UBFD1 UBL5 UBOX5 UBQLN2 UBR1 UCK1 UEVLD UGDH ULK1
ULK4 UNC119 UNC13B UNC5B UNC5C UPF1 UQCRFS1 USF3 USP10 USP22 USP32 USP33 USP36 USP39 USP45 UTP3 UVRAG VAC14 VAPA VASN VASP VBP1 VCF1 VCPKMT VDR
VEZT VPS11 VPS33B VPS39 VPS50 VPS53 VPS8 VRK1 WASF1 WASF3 WASHC2A WASHC2C WASHC5 WBP1L WDCP WDPCP WDR25 WDR31 WDR44 WDR47 WDR59 WDR7 WDR77 WDR83 WDR83OS
WFDC3 WIPI2 WNK1 WRAP73 WRNIP1 WWC2-AS2 WWTR1-AS1 XPR1 XRCC2 XRCC6 XTBD1 XXYLT1 YAE1 YBEY YES1 YIF1A YIPF1 YIPF3 YIPF5 YKT6 YLPM1 YTHDC2 YTHDF1 YWHAE ZBED11
ZBED8L ZBTB24 ZBTB26 ZBTB3 ZBTB33 ZBTB34 ZBTB4 ZBTB49 ZC2HC1A ZC3H10 ZC3H13 ZC3H7A ZC3H7B ZC3HC1 ZCCHC10 ZCRB1 ZDHHC13 ZDHHC16 ZDHHC18 ZDHHC9 ZEB1-AS1 ZFAND2B ZFAND5 ZFAT ZFP14
ZFP36 ZFYVE21 ZFYVE26 ZFYVE28 ZIC3 ZKSCAN1 ZMAT3 ZMPSTE24 ZNF101 ZNF107 ZNF12 ZNF121 ZNF138 ZNF14 ZNF180 ZNF182 ZNF184 ZNF197 ZNF202 ZNF207 ZNF212 ZNF213 ZNF23 ZNF25 ZNF251
ZNF273 ZNF277 ZNF317 ZNF32 ZNF322 ZNF324 ZNF343 ZNF35 ZNF362 ZNF37BP ZNF382 ZNF408 ZNF436-AS1 ZNF44 ZNF445 ZNF451 ZNF48 ZNF496 ZNF500 ZNF554 ZNF557 ZNF562 ZNF564 ZNF593 ZNF674
ZNF680 ZNF700 ZNF707 ZNF709 ZNF746 ZNF75A ZNF76 ZNF761 ZNF766 ZNF770 ZNF774 ZNF778 ZNF780A ZNF783 ZNF791 ZNF8 ZNF837 ZNHIT3 ZRANB2 ZSCAN12 ZSCAN16 ZSCAN21 ZSCAN23 ZSWIM1 ZWINT

Gene list: POLR2A HEK293 hg19
